LBX2 (ladybird homeobox 2)
Homo sapiens, ChEA3 tissue library, urinary

Content: genes co-expressed with the factor in samples of this tissue

Co-expressed genes (300):
RP11-475I24.9, RP11-690I21.3, RP11-119J18.1, AC007389.1, ST3GAL1P1, CDIPTOSP, GRIFIN, RP1-172N19.1, RP11-260N14.1, ANKRD62P1, RP11-392E22.5, RP11-204M4.2, CCDC175, XXBAC-BPG32J3.20, ENPP7P3, RP11-214K3.25, RP11-343C2.7, CFAP99, RP13-210D15.4, CLDN34, TRIM26BP, OR2A42, RP11-111F5.5, RP11-262H14.11, FAM187A,
RP11-702H23.2, CATSPERZ, POLDIP2, RAB40AL, AC073135.8, CICP6, OR6E1P, ACOT6, CDRT15, RP11-134E15.1, SMIM2, AC138028.1, RP3-511B24.5, PCBP2, FAM86B2, ERICH6, IMPA1P1, SCAMP1, AC007228.8, RP11-50E11.2, OOSP1, PTP4A1P6, RP5-875O13.6, VENTXP6, PSPC1P1,
LILRA3, RP11-104G3.2, AC010642.2, RPL7P60, SAA2-SAA4, AKR1C8, LMO7DN, ESRRAP2, KRT18P12, HNRNPA1P7, RP11-522B15.6, RP13-210D15.9, TEN1, RP11-346J10.2, RP11-10K17.3, RP11-100G15.12, OFD1P6Y, EEF1DP2, C14orf180, SPNS1, PDZK1P1, TMEM191B, RP1-172H20.4, KRT18P34, CYP4F25P,
CCDC179, LIAT1, RP11-213G2.1, NPPA, RP11-73B2.6, CTB-161M19.2, CCDC196, ENPP7P7, AC073464.7, LAP3, DFFBP1, RP11-986G18.3, MT1DP, RP11-119D9.4, TRPC5OS, BCRP1, RP11-307N16.6, ANTXRL, OR5BA1P, OR52V1P, UBXN8, RP11-605P22.1, PGA5, PDXDC1, FAM86KP,
WHR1B, C11orf97, RP11-23J9.6, CYP2G1P, BRD3OS, FAM25EP, LRCOL1, AMD1P1, RP11-211N8.3, VMA12, YWHAEP7, CLEC20A, C1QTNF9B, ZBTB45P1, OVCA2, OR51K1P, HMGN2P36, OR2A1, RP11-645C24.4, RP11-12A20.13, OR3A3, VPS11, AL450992.6, KLF17P2, HMGN2P27,
ETDB, GLYCAM1, LY6L, LRRC37A11P, AC090958.5, RPS3AP34, RP11-84A14.6, TRGV3, RNF2P1, PDPK2P, SNRPCP17, AC005041.11, CR848007.2, XXBAC-BPG181B23.6, RP11-955H22.2, NIPA2P1, RP11-157L3.6, PLA2G15, TMED6, RP11-322N21.2, PRSS51, PDZK1, PDPK1, RNASE3, FSIP1,
SUGT1P1, ABHD16A, MUC22, FIGNL2, THTPA, GOLGA6L1, DUXAP4, RP11-83J16.3, NRN1L, MBLAC1, CTD-2666L21.1, MEI4, AGAP7P, RP11-23J9.3, XX-FW81066F1.2, GLUD1P6, PINK1, LINC02881, CCPG1, RP11-343C2.9, AC213203.1, RP11-51F16.9, AC004381.8, CTD-2302A16.2, ALX3,
AGAP13P, CMTM2, RP11-727A23.1, C5orf67, RP11-119F19.4, RP11-385J1.3, RP11-407P15.1, AC007272.3, OR6M3P, RP11-513O17.1, RP11-100G15.10, SAA4, MRPL42P4, SLC25A52, DEFA10P, DAQB-331I12.15, OR7E47P, ABCB1, SRP54-AS1, AC018804.6, NR2E3, CD177P1, NOL12, R3HDML, NUS1P2,
TRBV11-1, KIAA0040, RP11-141C7.5, RP11-193F5.4, RP4-803A2.2, RP5-937E21.8, RP11-113C12.4, GS1-259H13.13, HMGB1P35, RP11-192I24.1, SLC38A3, ACKR5, BCRP4, PGBD4P3, KRTAP5-11, RPL23AP51, RP11-402P6.13, OR4B2P, AC016700.4, AC144568.4, RP11-368M16.7, RP11-27I1.4, CTD-2285G11.1, PYY2, DNAAF19,
IGKJ2, RP11-157L3.10, ZNF705D, ST7, REP15, RP11-403I13.9, SULT1A2, RP11-134G8.6, LRRC37A6P, RNASE2, GLYATL1P2, RPS4XP16, GXYLT1P4, OR2A14, RP11-96A1.4, COX7BP1, NAA60, CHRM1, FAM91A1, FAM187B2P, HMGN2P47, BMS1P12, RP11-265D19.6, ENPP7P14, PDE4DIPP4,
OR5AH1P, NUDT7, RP11-20P5.2, SMIM10L2B, RP11-58C22.1, WASHC2FP, HMGN2P28, RP11-6L6.2, RP11-456J20.1, SPAAR, NXF5, DCST1, ZNF839, C16orf46, AC018735.1, RP11-301M17.1, CDRT15P1, SCN3A, RPS21P4, RP11-79P5.3, RP4-614O4.11, SYNJ2BP-COX16, TUBA3E, STRIP1, BTNL10P,
RP11-763B22.3, ANKRD20A7P, DPPA2P4, SAPCD1, SNAPC5P1, GLUD1P2, TUBB8P7, RP11-322E11.6, AC130709.1, GLYATL1P1, DRICH1, SORD2P, RP11-505K9.4, YTHDF3, ANKRD18CP, RP11-369J21.13, MLEC, RP11-65B7.2, RP11-215A19.2, CCL27, OR14A2, RP1-131F15.2, PKD1L3, PFN1P3, NUPR2
